protein transport by the Tat complex
Pseudomonas aeruginosa PAO1, Gene Ontology annotations

The process in which folded proteins are transported across cytoplasmic membranes of bacteria and membranes of organelles derived from bacteria (chloroplasts and mitochondria) by the TAT complex.

Identifier: GO:0043953
Synonyms: twin-arginine translocation pathway
Parent terms: is a protein transmembrane transport
Aspect: biological process
Evidence codes: IBA biological aspect of ancestor; IEA electronic annotation

Genes annotated directly (3):
- tatC (transporter TatC): involved in, IBA; IEA
- tatB (sec-independent translocase): involved in, IEA; IBA
- tatA (twin-arginine translocation protein TatA): involved in, IEA; IBA
